bone regeneration
Bos taurus, Gene Ontology annotations

The regrowth of bone following its loss or destruction.

Identifier: GO:1990523
Parent terms: is a tissue regeneration
Aspect: biological process
Evidence codes: IEA electronic annotation

Genes annotated directly (1):
- FZD9 (frizzled class receptor 9): involved in, IEA
